Organism: Homo sapiens
Source: miEAA, miRPathDB Reactome mature

microRNAs (3):
- hsa-miR-18a-5p
- hsa-miR-221-3p
- hsa-miR-145-5p

microRNA set: RUNX1 regulates transcription of genes involved in WNT signaling
